Organism: Homo sapiens
Source: Harmonizome dataset GO Biological Process Annotations 2023
Set type: biological process
Association: gene-biological process associations from curated gene annotations
Measurement: association by literature curation

Genes (125):
BTRC, CDC14B, CTDNEP1, CTDP1, CTDSP1, CTDSP2, CTTNBP2NL, DAPP1, DUSP1, DUSP10, DUSP11, DUSP12, DUSP16, DUSP18, DUSP21, DUSP22, DUSP26, DUSP29, DUSP3, DUSP5, DUSP6, DUSP7, FAM220A, FAM220BP, FBXW11,
ILKAP, MTM1, MTMR2, MTMR3, MTMR4, MTMR6, MTMR7, NCK1, PDP1, PDP2, PDPR, PDXP, PGAM5, PHPT1, PP2D1, PPEF1, PPEF2, PPM1A, PPM1B, PPM1D, PPM1E, PPM1F, PPM1G, PPM1H, PPM1J,
PPM1K, PPM1L, PPM1M, PPM1N, PPP1CA, PPP1CB, PPP1CC, PPP1R12A, PPP1R15A, PPP1R15B, PPP2CA, PPP2CB, PPP2R1A, PPP2R1B, PPP2R2A, PPP2R3A, PPP2R3B, PPP2R5A, PPP2R5B, PPP2R5C, PPP2R5D, PPP2R5E, PPP3CA, PPP3CB, PPP3CC,
PPP3R1, PPP3R2, PPP4R1, PPP4R3A, PPP4R3B, PPP4R3C, PPP5C, PPP6C, PPTC7, PTEN, PTPN1, PTPN11, PTPN12, PTPN13, PTPN18, PTPN2, PTPN22, PTPN3, PTPN5, PTPN6, PTPN7, PTPN9, PTPRA, PTPRB, PTPRC,
PTPRD, PTPRE, PTPRF, PTPRG, PTPRH, PTPRJ, PTPRK, PTPRM, PTPRO, PTPRR, PTPRS, PTPRT, PTPRU, PTPRZ1, SBF1, SDHAF2, SSH1, SSH2, STK11, TAB1, TIMM50, TNS2, TPTE, UBASH3B, UBLCP1

Gene list: protein dephosphorylation
The process of removing one or more phosphoric residues from a protein. (Gene Ontology, GO_0006470)
Link: http://amigo.geneontology.org/amigo/term/GO_0006470
